Retinal dystrophy with inner retinal dysfunction and ganglion cell anomalies
Homo sapiens, Orphanet rare diseases and associated genes

Retinal dystrophy with inner retinal dysfunction and ganglion cell anomalies is a rare, genetic, retinal dystrophy disorder characterized by decreased central retinal sensitivity associated with hyper-reflectivity of ganglion cells and nerve fiber layer with loss of optic nerve fibers manifesting with photophobia, optic disc pallor and progressive loss of central vision with preservation of peripheral visual field.

Identifier: ORPHA:397758
Parent terms: is a Rare genetic isolated progressive generalized retinal disorder; is a Rare isolated progressive generalized retinal disorder

Associated genes (1):
- ITM2B (integral membrane protein 2B): disease-causing germline mutation(s), PMID:24026677
